# KRT74

Organism: Homo sapiens
Source: Harmonizome dataset Pathway Commons Protein-Protein Interactions
Set type: interacting protein
Association: protein-protein associations from low-throughput or high-throughput protein-protein interaction data
Measurement: association by data aggregation

keratin 74, type II. Keratins are intermediate filament proteins responsible for the structural integrity of epithelial cells and are subdivided into epithelial keratins and hair keratins. This protein belongs to a family of keratins that are specifically expressed in the inner root sheath of hair follicles.[provided by RefSeq, Jun 2009] (NCBI Entrez Gene Database, 121391)

Genes (46):
- ALK (ALK receptor tyrosine kinase)
- ARHGAP9 (Rho GTPase activating protein 9)
- CDK13 (cyclin dependent kinase 13)
- CENPF (centromere protein F)
- DGKZ (diacylglycerol kinase zeta)
- EIF4B (eukaryotic translation initiation factor 4B)
- EPHA1 (EPH receptor A1)
- EPHB3 (EPH receptor B3)
- FN3K (fructosamine 3 kinase)
- GAK (cyclin G associated kinase)
- INSL6 (insulin like 6)
- IQCB1 (IQ motif containing B1)
- IRF7 (interferon regulatory factor 7)
- IRS4 (insulin receptor substrate 4)
- ITK (IL2 inducible T cell kinase)
- ITPR3 (inositol 1,4,5-trisphosphate receptor type 3)
- JAK2 (Janus kinase 2)
- JAK3 (Janus kinase 3)
- KRT18 (keratin 18)
- LMNB1 (lamin B1)
- MAP2K4 (mitogen-activated protein kinase kinase 4)
- MAP2K7 (mitogen-activated protein kinase kinase 7)
- MAP3K1 (mitogen-activated protein kinase kinase kinase 1)
- MAP3K5 (mitogen-activated protein kinase kinase kinase 5)
- MAPK8IP3 (mitogen-activated protein kinase 8 interacting protein 3)
- MARK1 (microtubule affinity regulating kinase 1)
- MEP1B (meprin A subunit beta)
- MTIF2 (mitochondrial translational initiation factor 2)
- MYLK (myosin light chain kinase)
- NPM1 (nucleophosmin 1)
- PDLIM5 (PDZ and LIM domain 5)
- PDX1 (pancreatic and duodenal homeobox 1)
- PIK3R2 (phosphoinositide-3-kinase regulatory subunit 2)
- PLCB2 (phospholipase C beta 2)
- PLCG1 (phospholipase C gamma 1)
- PPP2R5E (protein phosphatase 2 regulatory subunit B'epsilon)
- PTPRK (protein tyrosine phosphatase receptor type K)
- RAB35 (RAB35, member RAS oncogene family)
- RAD17 (RAD17 checkpoint clamp loader component)
- SH3GL3 (SH3 domain containing GRB2 like 3, endophilin A3)
- SMC6 (structural maintenance of chromosomes 6)
- SOCS1 (suppressor of cytokine signaling 1)
- SOCS5 (suppressor of cytokine signaling 5)
- STAT3 (signal transducer and activator of transcription 3)
- UBASH3A (ubiquitin associated and SH3 domain containing A)
- UBC (ubiquitin C)

Link: http://www.ncbi.nlm.nih.gov/gene/121391
